hsa00240 Pyrimidine metabolism
Homo sapiens, miEAA, miRWalk Pathways mature

microRNAs (103):
hsa-let-7a-5p, hsa-let-7b-5p, hsa-let-7c-5p, hsa-let-7d-5p, hsa-let-7e-5p, hsa-let-7g-5p, hsa-let-7i-5p, hsa-miR-1-3p, hsa-miR-100-5p, hsa-miR-101-3p, hsa-miR-103a-3p, hsa-miR-106b-5p, hsa-miR-10a-5p, hsa-miR-10b-5p, hsa-miR-1180-3p, hsa-miR-122-5p, hsa-miR-1226-3p, hsa-miR-1229-3p, hsa-miR-124-3p, hsa-miR-125a-5p, hsa-miR-125b-5p, hsa-miR-1260b, hsa-miR-1268a, hsa-miR-128-3p, hsa-miR-1296-5p,
hsa-miR-1301-3p, hsa-miR-130b-5p, hsa-miR-133a-3p, hsa-miR-142-3p, hsa-miR-146a-5p, hsa-miR-148b-3p, hsa-miR-149-5p, hsa-miR-155-5p, hsa-miR-15a-5p, hsa-miR-16-5p, hsa-miR-17-3p, hsa-miR-183-5p, hsa-miR-186-3p, hsa-miR-186-5p, hsa-miR-18a-3p, hsa-miR-192-5p, hsa-miR-193b-3p, hsa-miR-194-5p, hsa-miR-196a-5p, hsa-miR-197-3p, hsa-miR-21-5p, hsa-miR-215-5p, hsa-miR-221-3p, hsa-miR-222-3p, hsa-miR-24-3p,
hsa-miR-26a-5p, hsa-miR-26b-5p, hsa-miR-27a-3p, hsa-miR-29a-3p, hsa-miR-301a-3p, hsa-miR-30a-5p, hsa-miR-30c-5p, hsa-miR-30d-5p, hsa-miR-3176, hsa-miR-3200-3p, hsa-miR-320a-3p, hsa-miR-324-3p, hsa-miR-324-5p, hsa-miR-326, hsa-miR-328-3p, hsa-miR-331-3p, hsa-miR-335-5p, hsa-miR-339-5p, hsa-miR-342-3p, hsa-miR-346, hsa-miR-34a-5p, hsa-miR-361-5p, hsa-miR-365a-3p, hsa-miR-365a-5p, hsa-miR-374a-3p,
hsa-miR-374b-5p, hsa-miR-375-3p, hsa-miR-378a-3p, hsa-miR-378a-5p, hsa-miR-421, hsa-miR-423-3p, hsa-miR-423-5p, hsa-miR-425-5p, hsa-miR-450b-5p, hsa-miR-454-3p, hsa-miR-455-3p, hsa-miR-484, hsa-miR-504-5p, hsa-miR-505-5p, hsa-miR-590-3p, hsa-miR-615-3p, hsa-miR-652-3p, hsa-miR-671-5p, hsa-miR-7-5p, hsa-miR-744-5p, hsa-miR-769-3p, hsa-miR-877-3p, hsa-miR-92a-3p, hsa-miR-92b-3p, hsa-miR-93-5p,
hsa-miR-98-5p, hsa-miR-99a-3p, hsa-miR-99a-5p
